# 22q11.2 deletion syndrome

Organism: Homo sapiens
Source: Enrichr library Rare Diseases GeneRIF ARCHS4 Predictions
Set type: genes associated with a disease
Resource: https://www.ncbi.nlm.nih.gov/gene/about-generif

Genes (200):
ZNF598, NUP153, NEURL4, DHX38, EIF3B, PPP1R9B, CIC, PLCG1, MAML1, LONP1, PCNX3, AKT1, PRRC2B, SUPT6H, DGCR2, SUPT5H, TMEM63B, CPSF1, MYO9B, MLLT1, SNRNP70, IGF2R, BRD2, AKAP8L, TRAPPC10,
ATXN7L3, DDX17, ZSWIM8, EEF2, PPIL2, TNRC18, SREBF2, GANAB, CHD3, MCM3AP, PRRC2A, ERF, NUMA1, ATN1, ARHGEF2, SF3A2, CIZ1, RNF40, BAG6, PKD1P1, SYNGAP1, CHERP, REPIN1, FBXL19, CREBBP,
HTT, UPF1, AP3D1, DVL3, HIRA, RP11-958N24.1, PRPF8, FBRS, MOGS, ZC3H7B, KDM3B, KMT2B, HNRNPUL1, PI4KA, LDB1, HCFC1, DENND4B, SEC16A, DOT1L, U2AF2, ANAPC2, TMEM259, ADAMTSL4, GATAD2A, CARM1,
CSNK1G2, ACAP3, BLTP2, MED15, PBX2, KMT2D, SETD1A, RAI1, CMTR1, ABL1, RHOT2, EP400, SEC24C, ZNF592, RUSF1, CABIN1, ACIN1, SIN3B, PIEZO1, INTS1, NCOR2, PHF19, SF1, ARFGAP1, PPP6R1,
MAPK8IP3, SCRIB, TCF20, NUP210, CHD4, INPPL1, SMARCD1, ARHGEF11, MED12, MDC1, CNOT1, RPTOR, HDAC7, HK1, NACC1, SCAF1, KHSRP, KDM5C, SRRM2, PRR12, SH3GLB2, TAF15, GTF3C1, FAM168B, NDOR1,
TOP3B, STRN4, TRRAP, REXO1, DNM2, TNPO2, DCAF15, RAB35, SBF1, ABCC1, MAZ, TAF1C, SEPTIN9, VARS1, UBTF, MTOR, DIDO1, HUWE1, MTA1, BTBD2, SMPD4, WASH5P, ZMIZ2, SRCAP, KDM2A,
UBR4, PTPN23, FBRSL1, SMG7, POM121C, SLC4A2, ZNF865, SYMPK, PTBP1, POLR2A, PHRF1, ZNF316, SMG5, GTPBP1, GCN1, POM121, CPSF7, CAPN15, WNK1, CNOT3, ULK1, CLASRP, USP19, PLEKHM2, MAN2C1,
SKI, FUS, PPP1R12C, LARP1, HNRNPL, TRIM28, GAK, SFPQ, SNRNP200, LZTR1, CDC42BPB, BAZ2A, PKD1P6, ZNF777, ATXN2L, CCAR2, ILF3, LENG8, XAB2, NPLOC4, TAOK2, EP300, MINK1, ANKRD52, EIF4G1
